lymphangiogenesis
Danio rerio, FishEnrichr library Phenotype GeneRIF Predicted zscore

Set type: genes predicted for the term from their co-expression with genes already linked to it

Genes (93):
- col12a1b (collagen, type XII, alpha 1b)
- vclb (vinculin b)
- acvrl1 (activin A receptor like type 1)
- creb3l2 (cAMP responsive element binding protein 3 like 2)
- itgav (integrin subunit alpha V)
- mmp14b (matrix metallopeptidase 14b (membrane-inserted))
- cxcl18b (chemokine (C-X-C motif) ligand 18b)
- ren (renin)
- mmp2 (matrix metallopeptidase 2)
- cd2ap (CD2 associated protein)
- angptl1a (angiopoietin like 1a)
- mdka (midkine a)
- itgb3a (integrin subunit beta 3a)
- ar (androgen receptor)
- jdp2b (Jun dimerization protein 2b)
- mafba (MAF bZIP transcription factor Ba)
- erbb2 (erb-b2 receptor tyrosine kinase 2)
- cdo1 (cysteine dioxygenase, type I)
- ltbp3 (latent transforming growth factor beta binding protein 3)
- dpt (dermatopontin)
- fn1b (fibronectin 1b)
- pdgfrb (platelet-derived growth factor receptor, beta polypeptide)
- stc1l (stanniocalcin 1, like)
- ddc (dopa decarboxylase)
- slc26a6l1 (solute carrier family 26 member 6, like 1)
- cisha (cytokine inducible SH2 containing protein a)
- ccl25b (C-C motif chemokine ligand 25b)
- esr2a (estrogen receptor 2a)
- tgfb2 (transforming growth factor, beta 2)
- notch2 (notch receptor 2)
- rbp4 (retinol binding protein 4, plasma)
- lum (lumican)
- ifitm1 (interferon induced transmembrane protein 1)
- zeb2a (zinc finger E-box binding homeobox 2a)
- lrp2a (low density lipoprotein receptor-related protein 2a)
- myo1cb (myosin Ic, paralog b)
- itgb1a (integrin subunit beta 1a)
- cyp26b1 (cytochrome P450 family 26 subfamily B member 1)
- egfra (epidermal growth factor receptor a (erythroblastic leukemia viral (v-erb-b) oncogene homolog, avian))
- ccn2a (cellular communication network factor 2a)
- f10 (coagulation factor X)
- tcf21 (transcription factor 21)
- itga6b (integrin subunit alpha 6b)
- cyp1c1 (cytochrome P450, family 1, subfamily C, polypeptide 1)
- osr1 (odd-skipped related transcription factor 1)
- jupa (junction plakoglobin a)
- spry4 (sprouty homolog 4 (Drosophila))
- gas6 (growth arrest specific 6)
- dusp6 (dual specificity phosphatase 6)
- egr1 (early growth response 1)
- wt1b (WT1 transcription factor b)
- sdc4 (syndecan 4)
- vegfaa (vascular endothelial growth factor Aa)
- col1a1b (collagen, type I, alpha 1b)
- socs3a (suppressor of cytokine signaling 3a)
- tgfb3 (transforming growth factor, beta 3)
- ednraa (endothelin receptor type Aa)
- ntn1a (netrin 1a)
- dhh (desert hedgehog signaling molecule)
- tp63 (tumor protein p63)
- cnn2 (calponin 2)
- lama5 (laminin subunit alpha 5)
- add3a (adducin 3 (gamma) a)
- igf2b (insulin like growth factor 2b)
- timp2a (TIMP metallopeptidase inhibitor 2a)
- dlc (deltaC)
- hnf1ba (HNF1 homeobox Ba)
- il6st (interleukin 6 cytokine family signal transduce)
- adgrg6 (adhesion G protein-coupled receptor G6)
- yap1 (Yes1 associated transcriptional regulator)
- cavin1b (caveolae associated protein 1b)
- tbx18 (T-box transcription factor 18)
- calcrla (calcitonin receptor like receptor a)
- fosab (Fos proto-oncogene, AP-1 transcription factor subunit b)
- atp1a1a.5 (ATPase Na+/K+ transporting subunit alpha 1a, tandem duplicate 5)
- fosl2 (FOS like 2, AP-1 transcription factor subunit)
- angptl2b (angiopoietin like 2b)
- tnfrsf1a (tumor necrosis factor receptor superfamily, member 1a)
- piezo1 (piezo type mechanosensitive ion channel component 1 (Er blood group))
- ptges (prostaglandin E synthase)
- cav1 (caveolin 1)
- slc20a1b (solute carrier family 20 member 1b)
- mmp14a (matrix metallopeptidase 14a (membrane-inserted))
- slc4a2a (solute carrier family 4 member 2a)
- atp1b1a (ATPase Na+/K+ transporting subunit beta 1a)
- tgfb1b (transforming growth factor, beta 1b)
- ccbe1 (collagen and calcium binding EGF domains 1)
- ehd1b (EH domain containing 1b)
- srgap2 (SLIT-ROBO Rho GTPase activating protein 2)
- wls (Wnt ligand secretion mediator)
- klf6a (KLF transcription factor 6a)
- slc12a3 (solute carrier family 12 member 3)
- mmp15a (matrix metallopeptidase 15a)
